# mucopolysaccharidosis type 3C

Organism: Homo sapiens
Source: GenCC gene-disease validity submissions

Genes (1):
- HGSNAT (heparan-alpha-glucosaminide N-acetyltransferase): definitive (autosomal recessive, Ambry Genetics); definitive (autosomal recessive, ClinGen) PMID:16960811 PMID:17033958; strong (autosomal recessive, Genomics England PanelApp); strong (autosomal recessive, Labcorp Genetics (formerly Invitae)) PMID:15083297 PMID:17033958; 4 more

Identifier: MONDO:0009657
